# platelet-type bleeding disorder 15

Organism: Rattus norvegicus
Source: Rat Genome Database disease ontology annotations
Evidence codes: ISO sequence orthology

A blood platelet disease characterized by autosomal dominant inheritance of macrothrombocytopenia with little or no bleeding tendency and normal in vitro platelet function that has material basis in heterozygous mutation in the ACTN1 gene on chromosome 14q.

Genes annotated directly (2):
- Actn1 (actinin, alpha 1): ISO from OMIM; ISO from ClinVar PMID:17576681
- Fli1 (Fli-1 proto-oncogene, ETS transcription factor): ISO from ClinVar PMID:23809206

Identifier: DOID:0111053
Synonyms: BDPLT15; Bleeding disorder platelet type macrothrombocytopenia; MACROTHROMBOCYTOPENIA, AUTOSOMAL DOMINANT, ACTN1-RELATED
Parent terms: is a autosomal dominant disease; is a thrombocytopenia; is a blood platelet disease; is a Inherited Blood Coagulation Disease; is a Hemorrhage
